# X Inactivation, Familial Skewed, 1

Organism: Homo sapiens
Source: Rat Genome Database disease ontology annotations
Evidence codes: EXP inferred from experiment; IAGP association of genotype and phenotype

Genes annotated directly (1):
- XIST (X inactive specific transcript): EXP from CTD; IAGP from ClinVar; IAGP from OMIM; 1 more

Identifier: DOID:9002416
Synonyms: SXI1; XIST-RELATED DISORDER
Parent terms: is a X-linked monogenic disease
